Gene set: NON RARE IN EUROPE: Ulcerative colitis ORPHA:771
Species: Homo sapiens
Database: Enrichr library Orphanet Augmented 2021
Set type: genes associated with a disease
Resource: http://www.orphadata.org/

Genes (105):
ABCB1, AOAH, ARHGAP15, ARHGAP25, ARHGAP30, ARHGAP9, BIN2, C16orf54, CCL4, CCL5, CCR5, CD244, CD300A, CD37, CD48, CD52, CD53, CD69, CD84, CD86, CLECL1, CST7, CTSS, CYTH4, CYTIP,
DAPP1, DOCK8, DOK2, DPEP2, EVI2B, FGD2, FGD3, FGR, GBP5, GIMAP2, GMFG, GPR132, GPR183, GPR65, GVINP1, HCST, HSH2D, IKZF1, IL10RA, IL12RB1, IL16, IL18RAP, IL23R, IL2RA, IL2RG,
IRF1, IRF5, ITGAL, ITGAM, ITGB2, ITGB7, JAML, LCP1, LCP2, LILRB1, LY9, MYO1F, MYO1G, NCF1, NCF1B, NCF1C, NCF4, NCKAP1L, NKG7, NOD2, P2RY10, PARVG, PATL2, PIK3AP1, PIK3R5,
PLEK, PRF1, PSTPIP1, PTPN2, PTPN22, PTPN6, PTPN7, PTPRC, PYHIN1, RASAL3, RASSF5, S1PR4, SAMSN1, SASH3, SELL, SLAMF1, SLAMF6, SLAMF7, SNX20, SP140, TAGAP, TASL, TIPE2, TMC8, TNFSF8,
TRAF3IP3, VAV1, VNN2, WAS, ZC3H12D
